Organism: Xenopus tropicalis
Source: Gene Ontology annotations
Aspect: biological process
Evidence codes: IBA biological aspect of ancestor

Genes annotated directly (1):
- cfap69 (cilia and flagella associated protein 69): involved in, IBA

GO term: response to odorant
Any process that results in a change in state or activity of a cell or an organism (in terms of movement, secretion, enzyme production, gene expression, etc.) as a result of an odorant stimulus. An odorant is any substance capable of stimulating the sense of smell.
Identifier: GO:1990834
Parent terms: is a response to chemical
